# gga-miR-1801

Organism: Gallus gallus
Source: miRDB v6.0
Method: targets predicted by MirTarget, scored from 50 to 100; a score above 80 is most likely real

Predicted targets, score 80 to 90 (3):
- ATP2A2 (ATPase sarcoplasmic/endoplasmic reticulum Ca2+ transporting 2)
- ZFHX3 (zinc finger homeobox 3)
- ZFX (zinc finger protein X)

Predicted targets, score 90 to 100 (1):
- ZNF518B (zinc finger protein 518B)
